Organism: Homo sapiens
Source: miEAA, NPInter precursor

microRNAs (1):
hsa-mir-181d

microRNA set: RP11-518L10.5
